# Ehlers-Danlos syndrome arthrochalasia type 2

Organism: Mus musculus
Source: Alliance of Genome Resources disease annotations
Evidence codes: IEA electronic annotation

An Ehlers-Danlos syndrome that has material basis in heterozygous mutation in the COL1A2 gene on chromosome 7q21.

Associated genes (1):
- Col1a2 (collagen, type I, alpha 2): implicated via orthology, IEA based on COL1A2 (Hsa)

Identifier: DOID:0080728
Synonyms: EDS7B; EDSARTH2; EDS VIIB; Ehlers-Danlos syndrome type VIIB, autosomal dominant
Parent terms: is a autosomal dominant disease; is a Ehlers-Danlos Syndrome Type 7
